# Increased Susceptibility To Retroviridae Infection MP:0020934

Organism: Mus musculus
Source: Enrichr library MGI Mammalian Phenotype Level 4 2024
Set type: genes associated with a phenotype
Resource: http://www.informatics.jax.org/

Genes (9):
APOBEC3B Bst2 Samhd1 Mst1r Sting1 Xpr1 Nfe2 Samd9l Cgas
